PITX3 (paired like homeodomain 3)
Homo sapiens, ChEA3 tissue library, osteoblast

Content: genes co-expressed with the factor in samples of this tissue

Co-expressed genes (300):
FLT4, HOXB9, FGFR4, CKM, SBK2, MNX1, HOXB8, RASGRF1, MYL11, CAMKV, NGFR, HOXB6, HOXB5, XIRP2, POU4F1, MGAT5B, WT1, MYL2, DUSP9, L1CAM, FOXD3, BEND4, KCNH2, HOXB3, UTS2R,
GATM, CAV3, MYL1, CHRNB1, SMYD1, TAC3, CBFA2T3, RP1-302G2.5, TNNC1, ELAVL2, VGLL2, MYOD1, LBX1, IRS4, SHD, ACTC1, RP6-24A23.6, AC006548.26, AC073464.11, AP000362.1, CASP1P1, CH17-60O17.1, CH17-60O17.4, CTD-2272G21.1, CTD-2526L21.2,
CTD-2587H24.4, CTD-2651B20.2, DUX4L10, DUX4L11, DUX4L14, DUX4L15, ENSAP3, FAM8A3P, FGFR1OP2P1, GKN3P, HBZ, HMGB1P29, IGHV3-79, IGLV3-29, IGLV7-46, KRTAP8-2P, MGAT2P1, MRPL50P1, MTCO2P4, MYCLP2, NCOR1P3, OR8S21P, PPP1R2P5, RP11-1149M3.2, RP11-130N24.2,
RP11-16F15.4, RP11-179A10.3, RP11-197B12.1, RP11-294C11.11, RP11-300I6.5, RP11-366M4.14, RP11-408E5.4, RP11-432M8.19, RP11-544M22.3, RP11-636N17.1, RP11-983G14.2, RP4-607J2.1, RPP40P2, SSR1P2, TRBV12-2, TRIM43CP, UGT1A5, USP17L12, USP17L21, VDAC1P12, VN1R91P, CYP4F32P, GAGE12C, GAGE12D, LA16C-349E11.1,
MAGEB2, RPL7P3, UNCX, IGHV3-42, PPP1R26P3, RP1-66C13.4, RP11-294C11.3, TRIM51BP, MYF5, MEPE, GATA5, F13A1, GABRA3, OR10R3P, TNNI1, PAX7, OR2W3, WNT3A, C6orf15, NCAPGP2, CHRND, RP11-320N7.1, UTF1, CHRNA1, GPR179,
AC006022.4, AF238380.8, FAM166AP1, FGF4, FIGLA, IL6RP1, MS4A13, OR7E83P, RP11-230C9.1, RP5-1100H13.3, RP5-831C21.1, SPIC, TRIM49D1, YY1P1, BECN2, EPHA7, AVPR2, MYMK, GABRQ, XAGE1A, MYH7, RAPSN, PRRT4, DUSP13B, ALPK3,
MMP9, NKX2-4, MYBPH, MSTN, CIR1P2, MYOG, ADGRA1, MYO18B, NPY5R, KLHL41, BPIFA1, LYPD6, FNDC5, HOOK1, CDH15, TNFRSF13C, NKX2-1, ASB5, SOX8, MAGEB6, LHX6, MYBPC1, PAGE2, CDX2, NOP56P2,
SFRP5, KCNQ2, ACTA1, PRAME, SOX21, NNAT, TP73, QRFPR, CT45A10, TNNT2, IGFBPL1, FXYD6, MB, JPH1, GZMB, ARHGAP40, HMX1, SP9, RP11-775A1.2, SAGE1, SGCA, KLK8, FITM1, RP11-723C11.2, NES,
NRAP, ACTB, HS3ST5, TCF15, VASH2, PRR35, DUX4L13, GH2, IGHVII-65-1, RBFOX1, HOXB4, BMP7, ARPP21, AMH, VAMP8, EN2, DIPK1B, MYF6, MAPK15, ARHGAP4, HOXB7, MAGEA1, GALNT13, YBX2, ELMOD1,
MAGEA2, GATA4, OLIG2, MEIOB, KLHL40, MEGF10, PAGE5, MYO3A, PRF1, TRIM58, CHRNG, TIE1, BCAN, CACNG6, CKMT1B, NKAIN4, NKX1-2, MPO, PIK3AP1, TRGV2, HAND1, MAGEA4, KCNJ4, NKX3-2, MYCL,
FAM163B, ADAM11, TNNT3, LIN28B, PLPPR3, ILF3, MUSK, RP11-872D17.8, ACTN2, AC079987.2, RP13-26D14.2, SOWAHA, PRDM13, SMPX, RP1-85D24.1, ADM5, CHRNA4, OR2T8, VSIG2, GPC2, WNK2, LRRC17, SKP2, LTK, LMNB1,
CORO7, LAD1, TOP2A, FRMPD1, DLL1, LHX1, RP11-551L14.8, SLAIN1, KCNG3, SFTA3, MSLN, COX6A2, TBX20, RP11-793I11.1, CAMSAP3, LRRC61, ENPP7P11, MATK, COL2A1, RP11-415I12.2, MCIDAS, CTD-2318O12.1, KIF26A, IGKV1OR-2, POLE
